ceh-19 (Homeobox protein ceh-19)
Caenorhabditis elegans, GTRD 18.06

Method: at least one ChIP-seq meta-cluster of the factor in the promoter, -1000 to +100 bp from the transcription start site

Bound genes (63):
21ur-13979, atad-3, atx-2, B0495.9, C04A11.t1, C04G6.12, C10C6.8, C27H5.9, C51F7.3, C51F7.4, cpr-9, D1046.11, D1046.6, D1046.t1, E04F6.6, ecps-1, eel-1, F28H6.7, F28H6.9, F28H6.t1, F32E10.10, F38E11.14, F38G1.t2, F41D9.t3, F44E5.4,
F44E5.5, F55A11.10, F55A11.11, F55A11.13, F57F5.7, F57F5.t1, gcy-33, H09I01.2, H09I01.4, K01G5.10, K05C4.2, K12H4.5, M01F1.9, M02F4.t1, M02F4.t2, mrpr-1, mrps-28, nrde-2, pcrg-1, plrg-1, R01H5.2, R01H5.t1, rpr-1, spcs-3, sre-1,
sre-23, T03F7.14, T03F7.8, T06C12.16, T19B4.8, T19B4.9, tasp-1, W03C9.9, wrt-3, Y43F8C.22, ZK265.10, ZK994.7, ZK994.t2
